# melanin biosynthetic process from tyrosine

Organism: Bos taurus
Source: Gene Ontology annotations
Aspect: biological process
Evidence codes: IBA biological aspect of ancestor; IEA electronic annotation; ISS sequence or structural similarity

The chemical reactions and pathways resulting in the formation of melanin from other compounds, including tyrosine.

Genes annotated directly (1):
- DCT (dopachrome tautomerase): involved in, IBA; IEA; ISS

Identifier: GO:0006583
Synonyms: melanin anabolism from tyrosine; melanin formation from tyrosine; melanin synthesis from tyrosine
Parent terms: is a melanin biosynthetic process
